ZNF736P9Y
Homo sapiens, miEAA, NPInter mature

microRNAs (5):
hsa-miR-129-5p, hsa-miR-374a-3p, hsa-miR-370-3p, hsa-miR-27b-3p, hsa-miR-374b-3p
